# MAGEA3

Organism: Homo sapiens
Source: miEAA, miRTarBase mature

microRNAs (20):
hsa-let-7a-5p, hsa-let-7b-5p, hsa-let-7c-5p, hsa-let-7d-5p, hsa-let-7e-5p, hsa-let-7f-5p, hsa-let-7g-5p, hsa-let-7i-5p, hsa-miR-153-3p, hsa-miR-202-3p, hsa-miR-31-5p, hsa-miR-34a-5p, hsa-miR-3680-3p, hsa-miR-4458, hsa-miR-448, hsa-miR-4500, hsa-miR-4775, hsa-miR-590-3p, hsa-miR-624-3p, hsa-miR-98-5p
